Organism: Xenopus laevis
Source: Gene Ontology annotations
Aspect: molecular function
Evidence codes: IEA electronic annotation

Genes annotated directly: enables, IEA (6):
lipi.L, lipi.S, pla2g4a.L, pla2g4f.L, plbd2.L, pnpla8.L

Further genes annotated to more specific terms (43):
plcd4.S, plce1.L, prdx6.L, plcg1.S, napepld.L, pla2g12a.S, napepld.S, plcl1.L, pla2g1b.L, plcg2.L, plcd1.L, plcl1.S, plcd1.S, enpp2.S, plcg1.L, prdx6.S, plcb3.L, abhd3.S, pla2g6.S, enpp2.L, abhd3.L, plcd3.L, plcd3.S, pld1.S, smpd1.L,
pla2g12b.L, abhd1.S, plcb4.L, pla2g2e.S, pla2g12b.S, plcb4.S, pld1.L, plch1.L, pld2.L, pnpla6.L, pld6.S, plcd4.L, plcb2.L, pla2g6.L, abhd1, pla2g1bl.L, plch2.S, lipc.S

GO term: glycerophospholipase activity
Catalysis of the hydrolysis of a glycerophospholipid.
Identifier: GO:0004620
Synonyms: glycerophospholipid hydrolase activity
Parent terms: is a phospholipase activity
Child terms with annotated genes: A2-type glycerophospholipase activity (16); C-type glycerophospholipase activity (19); D-type glycerophospholipase activity (8); A1-type glycerophospholipase activity (10)
